Organism: Homo sapiens
Source: miEAA, NPInter mature

microRNAs (20):
hsa-miR-326, hsa-miR-3139, hsa-miR-378h, hsa-miR-670-5p, hsa-miR-214-5p, hsa-miR-892c-3p, hsa-miR-378i, hsa-miR-378e, hsa-miR-760, hsa-miR-136-3p, hsa-miR-378a-5p, hsa-miR-378f, hsa-miR-431-5p, hsa-miR-378d, hsa-miR-532-3p, hsa-miR-330-3p, hsa-miR-378c, hsa-miR-106a-3p, hsa-miR-422a, hsa-miR-378b

microRNA set: HLA-F-AS1
